Organism: Bos taurus
Source: Gene Ontology annotations
Aspect: molecular function
Evidence codes: IBA biological aspect of ancestor; IEA electronic annotation; ISS sequence or structural similarity

Genes annotated directly (4):
- ADORA1: enables, IEA; IBA
- ADORA2A: enables, IEA; IBA
- ADORA2B: enables, IEA; IBA
- ADORA3: enables, IEA; ISS; IBA

GO term: G protein-coupled adenosine receptor activity
Combining with adenosine and transmitting the signal across the membrane by activating an associated G-protein; promotes the exchange of GDP for GTP on the alpha subunit of a heterotrimeric G-protein complex.
Identifier: GO:0001609
Synonyms: adenosine receptor activity, G protein coupled; adenosine receptor activity, G-protein coupled; G protein coupled adenosine receptor activity; G-protein coupled adenosine receptor activity; P1 receptor
Parent terms: is a G protein-coupled receptor activity
